Organism: Rattus norvegicus
Source: Alliance of Genome Resources disease annotations
Evidence codes: IEA electronic annotation

Associated genes (1):
- Nup93 (nucleoporin 93): implicated via orthology, IEA based on NUP93 (Hsa), Nup93-1 (Dme), Nup93-2 (Dme)

Disease: nephrotic syndrome type 12
A familial nephrotic syndrome characterized by early childhood onset of steroid-resistant progressive renal failure with focal segmental glomerulosclerosis that has material basis in homozygous or compound heterozygous mutation in the NUP93 gene on chromosome 16q13.
Identifier: DOID:0080387
Synonyms: NPHS12; NUP93-RELATED CONDITION; NUP93-RELATED DISORDERS
Parent terms: is a autosomal recessive disease; is a familial nephrotic syndrome
